gallbladder cancer
Rattus norvegicus, Alliance of Genome Resources disease annotations

A biliary tract cancer that is located in the gallbladder.

Identifier: DOID:3121
Synonyms: cancer of gallbladder; gallbladder Ca; gall bladder cancer; gall bladder cancers; gallbladder cancers; localized malignant gallbladder neoplasm
Parent terms: is a biliary tract cancer; is a Gallbladder Neoplasms
Child terms with annotated genes: gallbladder carcinoma (23)
Evidence codes: IEA electronic annotation

Associated genes (20):
- Apoe (apolipoprotein E): implicated via orthology, IEA based on APOE (Hsa)
- Axin2 (axin 2): implicated via orthology, IEA based on AXIN2 (Hsa)
- Rictor (RPTOR independent companion of MTOR, complex 2): implicated via orthology, IEA based on RICTOR (Hsa)
- Calr (calreticulin): marker via orthology, IEA based on CALR (Hsa)
- Ccr5 (C-C motif chemokine receptor 5): implicated via orthology, IEA based on CCR5 (Hsa)
- Apc (APC regulator of WNT signaling pathway): implicated via orthology, IEA based on APC (Hsa)
- Junb (JunB proto-oncogene, AP-1 transcription factor subunit): marker via orthology, IEA based on JUNB (Hsa)
- Keap1 (Kelch-like ECH-associated protein 1): implicated via orthology, IEA based on KEAP1 (Hsa)
- Bub1b (BUB1 mitotic checkpoint serine/threonine kinase B): marker via orthology, IEA based on BUB1B (Hsa)
- Cyp17a1 (cytochrome P450, family 17, subfamily a, polypeptide 1): implicated via orthology, IEA based on CYP17A1 (Hsa)
- Cyp1a1 (cytochrome P450, family 1, subfamily a, polypeptide 1): implicated via orthology, IEA based on CYP1A1 (Hsa)
- Dpyd (dihydropyrimidine dehydrogenase): marker via orthology, IEA based on DPYD (Hsa)
- Rbp4 (retinol binding protein 4): marker via orthology, IEA based on RBP4 (Hsa)
- Apob (apolipoprotein B): implicated via orthology, IEA based on APOB (Hsa)
- Gstm2 (glutathione S-transferase mu 2): marker via orthology, IEA based on GSTM1 (Hsa)
- Xrcc1 (X-ray repair cross complementing 1): implicated via orthology, IEA based on XRCC1 (Hsa)
- Gli1 (GLI family zinc finger 1): implicated via orthology, IEA based on GLI1 (Hsa)
- Lrp1b (LDL receptor related protein 1B): implicated via orthology, IEA based on LRP1B (Hsa)
- Gstm1 (glutathione S-transferase mu 1): marker via orthology, IEA based on GSTM1 (Hsa)
- Egf (epidermal growth factor): implicated via orthology, IEA based on EGF (Hsa) | marker via orthology, IEA based on EGF (Hsa)

Further genes annotated to more specific terms (23):
- Abo (ABO, alpha 1-3-N-acetylgalactosaminyltransferase and alpha 1-3-galactosyltransferase)
- Abo2 (histo-blood group ABO system transferase 2)
- Abo3 (histo-blood group ABO system transferase 3)
- Ace (angiotensin I converting enzyme)
- Actr3 (actin related protein 3)
- Antxr1 (ANTXR cell adhesion molecule 1)
- Birc3 (baculoviral IAP repeat-containing 3)
- Cdk1 (cyclin-dependent kinase 1)
- Cfl1 (cofilin 1)
- Clptm1l (CLPTM1-like)
- Ddr2 (discoidin domain receptor tyrosine kinase 2)
- Gpx3 (glutathione peroxidase 3)
- Ifitm1 (interferon induced transmembrane protein 1)
- Il10 (interleukin 10)
- Mir155 (microRNA 155)
- Mtus1 (microtubule associated scaffold protein 1)
- Ptch1 (patched 1)
- Rac1 (Rac family small GTPase 1)
- Tert (telomerase reverse transcriptase)
- Tgfa (transforming growth factor alpha)
- Tjp1 (tight junction protein 1)
- Tymp (thymidine phosphorylase)
- Ubr5 (ubiquitin protein ligase E3 component n-recognin 5)
